Organism: Sus scrofa
Source: Gene Ontology annotations
Aspect: cellular component
Evidence codes: IEA electronic annotation

Genes annotated directly (1):
- RSPH9: part of, IEA

GO term: radial spoke head 1
The portion of the radial spoke 1 that is orthogonal to the elongated stalk and which projects towards the central pair of microtubules within the ciliary axoneme.
Identifier: GO:0120336
Synonyms: radial spokehead 1
Parent terms: is a radial spoke head; part of radial spoke 1
